GO term: relaxation of muscle
Species: Xenopus laevis
Database: Gene Ontology annotations
Description: A process in which the extent of muscle contraction is reduced. Muscle relaxation can involve a number of processes including the removal of calcium from the cytoplasm to the sarcoplasmic reticulum lumen through the action of Ca2+ ATPases. In some muscles, calcium-independent pathways also play a role in muscle relaxation by decreasing the phosphorylation state of myosin light chain.
Identifier: GO:0090075
Parent terms: is a muscle system process
Aspect: biological process
Evidence codes: IEA electronic annotation

Genes annotated directly (2):
- p2ry1.S (purinergic receptor P2Y, G-protein coupled, 1 S homeolog): acts upstream of or within, IEA
- p2ry1.L (purinergic receptor P2Y, G-protein coupled, 1 L homeolog): acts upstream of or within, IEA
